Organism: Homo sapiens
Source: Enrichr library Jensen TISSUES
Set type: genes or proteins expressed in a tissue or cell type
Resource: http://tissues.jensenlab.org/

Genes (11):
- AFAP1 (actin filament associated protein 1)
- FOLR3 (folate receptor gamma)
- TLCD3A (TLC domain containing 3A)
- NR2C1 (nuclear receptor subfamily 2 group C member 1)
- POLR2E (RNA polymerase II, I and III subunit E)
- ROM1 (retinal outer segment membrane protein 1)
- MAMDC4 (MAM domain containing 4)
- PPP1R8 (protein phosphatase 1 regulatory subunit 8)
- PTPN20 (protein tyrosine phosphatase non-receptor type 20)
- NAT2 (N-acetyltransferase 2)
- MATN3 (matrilin 3)

Set: COS-1_cell
